RREB1 (Homo sapiens): relations recorded in curated interaction databases

RREB1 interacts with ADARB2 (HPRD) [PMID 17000644]; AIM2 (IntAct/BioGRID) [PMID 25665578]; ALDH18A1 (HPRD) [PMID 17000644]; APEX1 (BioGRID) [PMID 34079125]; AR (BioGRID) [PMID 17550981]; ARID5B (HPRD) [PMID 17000644]; ARL6 (IntAct/BioGRID) [PMID 27173435]; ASF1A (BioGRID) [PMID 34079125]; BAG2 (BioGRID) [PMID 33961781]; BCKDK (HPRD) [PMID 17000644]; CBX3 (BioGRID) [PMID 34079125]; CENPA (BioGRID) [PMID 34079125]; CENPV (HPRD) [PMID 17000644]; CHD2 (HPRD) [PMID 17000644]; CIC (BioGRID) [PMID 29844126]; CIT (BioGRID) [PMID 31586073]; COIL (BioGRID) [PMID 34079125]; CTBP1 (IntAct/BioGRID) [PMID 17967884, 26186194, 28514442, 31041561, 33961781, 35016035]; DHX40 (BioGRID) [PMID 34079125]; EHMT2 (BioGRID) [PMID 35831314]; ELK3 (IntAct/BioGRID) [PMID 35140242]; FAM120C (HPRD) [PMID 17000644]; FEV (IntAct/BioGRID) [PMID 35140242]; GRHL1 (IntAct) [PMID 35013237]; H2BC10 (BioGRID) [PMID 34079125].
RREB1 interacts with H2BC21 (BioGRID) [PMID 35271311]; H2BC4 (BioGRID) [PMID 34079125]; H2BC6 (BioGRID) [PMID 34079125]; H2BC7 (BioGRID) [PMID 34079125]; H2BC8 (BioGRID) [PMID 34079125]; H3-3A (BioGRID) [PMID 36089195]; H3-3B (BioGRID) [PMID 36089195]; H3-4 (BioGRID) [PMID 12700765]; H3C1 (BioGRID) [PMID 36089195]; H3C10 (BioGRID) [PMID 36089195]; H3C11 (BioGRID) [PMID 36089195]; H3C12 (BioGRID) [PMID 36089195]; H3C2 (BioGRID) [PMID 36089195]; H3C3 (BioGRID) [PMID 36089195]; H3C4 (BioGRID) [PMID 36089195]; H3C6 (BioGRID) [PMID 36089195]; H3C7 (BioGRID) [PMID 36089195]; H3C8 (BioGRID) [PMID 36089195]; H4C1 (BioGRID) [PMID 30804502]; H4C11 (BioGRID) [PMID 30804502]; H4C12 (BioGRID) [PMID 30804502]; H4C13 (BioGRID) [PMID 30804502]; H4C14 (BioGRID) [PMID 30804502]; H4C15 (BioGRID) [PMID 30804502]; H4C16 (BioGRID) [PMID 30804502].
RREB1 interacts with H4C2 (BioGRID) [PMID 30804502]; H4C3 (BioGRID) [PMID 30804502]; H4C4 (BioGRID) [PMID 30804502]; H4C5 (BioGRID) [PMID 30804502]; H4C6 (BioGRID) [PMID 30804502]; H4C8 (BioGRID) [PMID 30804502]; H4C9 (BioGRID) [PMID 30804502]; HDAC1 (IntAct/BioGRID) [PMID 23752268, 26496610, 28514442, 33961781, 34709266, 35271311 and 1 more]; HDAC2 (IntAct/BioGRID) [PMID 21258344, 23752268, 35271311, 35831314]; HDAC3 (IntAct/BioGRID) [PMID 23752268]; HMG20A (BioGRID) [PMID 35831314]; HMG20B (BioGRID) [PMID 35831314]; HNF4A (IntAct/BioGRID) [PMID 35140242]; HROB (BioGRID) [PMID 32528060]; HSPA1A (BioGRID) [PMID 35831314]; HSPA1B (BioGRID) [PMID 35831314]; HSPA7 (BioGRID) [PMID 35831314]; INO80B (HPRD) [PMID 17000644]; KDM1A (IntAct/BioGRID) [PMID 16140033, 23752268, 34079125, 34709266, 35831314]; KLF12 (IntAct/BioGRID) [PMID 35140242]; KLF16 (IntAct/BioGRID) [PMID 35140242]; KLF3 (IntAct/BioGRID) [PMID 35140242]; KLF8 (IntAct/BioGRID) [PMID 35140242]; LHX2 (IntAct/BioGRID) [PMID 35140242]; NAPA (BioGRID) [PMID 35271311].
RREB1 interacts with NEK7 (IntAct/BioGRID) [PMID 27173435]; NEUROD1 (HPRD) [PMID 12482979]; NFIC (IntAct/BioGRID) [PMID 35140242]; NFIX (IntAct/BioGRID) [PMID 35140242]; NR2C2 (BioGRID) [PMID 30463901]; NUBP1 (BioGRID) [PMID 33961781]; OGT (HPRD) [PMID 17000644]; PARP1 (BioGRID) [PMID 34079125]; PARP12 (HPRD) [PMID 17000644]; PAX6 (IntAct/BioGRID) [PMID 35140242]; PAX7 (IntAct/BioGRID) [PMID 35140242]; PHF21A (BioGRID) [PMID 34709266]; PIAS4 (BioGRID) [PMID 33961781]; POLR1E (BioGRID) [PMID 34079125]; POLR1G (BioGRID) [PMID 34079125]; PPP1R10 (HPRD) [PMID 17000644]; PPP4C (IntAct/BioGRID) [PMID 26496610]; PRPF8 (IntAct/BioGRID) [PMID 30021884]; PYHIN1 (IntAct/BioGRID) [PMID 25665578]; RBAK (HPRD) [PMID 17000644]; RCOR1 (BioGRID) [PMID 33961781, 34709266, 35831314]; RCOR3 (BioGRID) [PMID 35831314]; RFX1 (IntAct/BioGRID) [PMID 35140242]; RHOBTB1 (BioGRID) [PMID 31871319]; RSBN1 (HPRD) [PMID 17000644].
RREB1 interacts with SFMBT1 (IntAct/BioGRID) [PMID 27705803]; SMC5 (IntAct) [PMID 36373674]; SNCA (IntAct/BioGRID) [PMID 26496610]; SOX7 (IntAct) [PMID 35016035]; SPATA20 (IntAct/BioGRID) [PMID 28514442, 33961781]; SPTBN1 (HPRD) [PMID 17000644]; SUMO1 (IntAct/HPRD) [PMID 17000644]; SUMO2 (BioGRID) [PMID 32786267]; TEAD1 (IntAct/BioGRID) [PMID 35140242]; TERF2IP (BioGRID) [PMID 34079125]; TEX19 (BioGRID) [PMID 33961781]; TIPARP (BioGRID) [PMID 35439318]; TLR6 (HPRD) [PMID 17000644]; TLX1 (IntAct/BioGRID) [PMID 35140242]; TOR1AIP2 (IntAct/BioGRID) [PMID 27173435]; TP53 (BioGRID) [PMID 32807901]; TRIM25 (BioGRID) [PMID 29117863]; VIRMA (BioGRID) [PMID 29507755]; VPS33A (BioGRID) [PMID 29778605]; VSX1 (IntAct/BioGRID) [PMID 35140242]; WDR33 (HPRD) [PMID 17000644]; ZMYM2 (BioGRID) [PMID 32891193, 35831314]; ZMYND11 (HPRD) [PMID 17000644]; ZMYND8 (BioGRID) [PMID 31753913]; ZNF174 (HPRD) [PMID 17000644].
RREB1 interacts with ZNF217 (BioGRID) [PMID 35831314]; ZNF317 (HPRD) [PMID 17000644]; ZNF330 (BioGRID) [PMID 34079125]; ZNF592 (HPRD) [PMID 17000644]; ZNF66 (IntAct/BioGRID) [PMID 35140242]; ZNF687 (HPRD) [PMID 17000644]; ZNF768 (HPRD) [PMID 17000644]; ZRANB1 (BioGRID) [PMID 35944360]; ZSCAN12 (HPRD) [PMID 17000644].
RREB1 is in a complex with CBX4 (CORUM) [PMID 12700765]; CDYL (CORUM) [PMID 12700765]; CTBP1 (CORUM) [PMID 12700765, 16140033]; CTBP2 (CORUM) [PMID 12700765]; EHMT1 (CORUM) [PMID 12700765]; EHMT2 (CORUM) [PMID 12700765]; HDAC1 (CORUM) [PMID 12700765, 16140033]; HDAC2 (CORUM) [PMID 12700765]; HMG20A (CORUM) [PMID 16140033]; HMG20B (CORUM) [PMID 16140033]; HSPA1A (CORUM) [PMID 16140033]; HSPA1B (CORUM) [PMID 16140033]; KDM1A (CORUM) [PMID 12700765, 16140033]; LCOR (CORUM) [PMID 12700765]; PHF21A (CORUM) [PMID 16140033]; PHF21B (CORUM) [PMID 16140033]; RCOR1 (CORUM) [PMID 12700765, 16140033]; RCOR3 (CORUM) [PMID 12700765, 16140033]; ZEB1 (CORUM) [PMID 12700765]; ZEB2 (CORUM) [PMID 12700765]; ZMYM2 (CORUM) [PMID 16140033]; ZNF217 (CORUM) [PMID 12700765, 16140033]; ZNF516 (CORUM) [PMID 12700765].